SIM1 (Homo sapiens): relations recorded in MSigDB transcription factor motif sets

SIM1 has its expression controlled by FOXA1; FOXC1; FOXF2; FOXJ1; FOXO4; HOXA3; HOXA9; IRF1; MEIS1; MSX1; NFE2L1; PAX4; PITX2; TAL1; TCF3; TCF4.